Organism: Mus musculus
Source: Gene Ontology annotations
Aspect: biological process
Evidence codes: IEA electronic annotation; IGI genetic interaction; IMP mutant phenotype; ISO sequence orthology; TAS traceable author statement

Genes annotated directly (10):
- Ctnnb1 (catenin beta 1): involved in, TAS PMID:20299672
- Gata6 (GATA binding protein 6): involved in, IEA; ISO
- Mesp1 (mesoderm posterior 1): involved in, IEA; ISO
- Mir143 (microRNA 143): acts upstream of or within, IGI with Mir145a (occurs in aorta) PMID:19816508
- Mir145a (microRNA 145a): acts upstream of or within, IGI with Mir143 (occurs in aorta) PMID:19816508
- Myocd (myocardin): involved in, ISO
- Pdgfb (platelet derived growth factor subunit B): involved in, TAS PMID:20299672
- Pdgfrb (platelet derived growth factor receptor, beta polypeptide): involved in, TAS PMID:20299672
- Srf (serum response factor): acts upstream of or within, IMP (occurs in embryo) PMID:15569937
- Vangl2 (VANGL planar cell polarity 2): involved in, TAS PMID:20299672

Further genes annotated to more specific terms (6):
Smad6, Notch1, Vegfa, Hey2, Prok2, Pbrm1

GO term: cardiac vascular smooth muscle cell differentiation
The process in which a relatively unspecialized cell acquires specialized features of a cardiac vascular smooth muscle cell. A cardiac vascular smooth muscle cell covers the heart vasculature and lacks transverse striations in its constituent fibers.
Identifier: GO:0060947
Synonyms: heart vascular smooth muscle cell differentiation
Parent terms: is a cardiocyte differentiation; is a vascular associated smooth muscle cell differentiation; part of coronary vasculature development
Child terms with annotated genes: cardiac vascular smooth muscle cell development (5); epicardium-derived cardiac vascular smooth muscle cell differentiation (2)
